# late endosome membrane (GO:0031902)

Organism: Caenorhabditis elegans
Source: WormEnrichr library GO Cellular Component AutoRIF
Set type: genes linked to the term through PubMed papers that mention both

Genes (44):
- lin-3 (EGF-like domain-containing protein;Protein lin-3)
- alx-1 (Apoptosis-linked gene 2-interacting protein X 1)
- tbc-8 (Rab GTPase-activating protein tbc-8)
- sli-1 (E3 ubiquitin-protein ligase CBL)
- let-23 (Receptor tyrosine-protein kinase let-23;receptor protein-tyrosine kinase)
- pbo-4 (Na(+)/H(+) exchanger protein 7)
- sma-6 (Serine/threonine-protein kinase receptor sma-6)
- sid-1 (Systemic RNA interference defective protein 1)
- sid-5 (Systemic RNA interference defective protein 5)
- lgg-1 (Protein lgg-1)
- ego-2 (BRO1 domain-containing protein)
- rab-7 (Ras-related protein Rab-7a)
- did-2 (Charged multivesicular body protein 1b)
- rme-2 (EGF-like domain-containing protein)
- mrp-4 (Multidrug resistance-associated protein 1)
- exp-1 (Gamma-aminobutyric acid receptor exp-1)
- ric-19 (Resistance to inhibitors of cholinesterase protein 19)
- tbc-2 (PH domain-containing protein)
- sid-2 (Systemic RNA interference defective protein 2)
- ppk-3 (1-phosphatidylinositol-3-phosphate 5-kinase)
- unc-108 (Ras-related protein Rab-2)
- hgrs-1 (Hepatocyte growth factor-regulated tyrosine kinase substrate)
- rab-5 (small monomeric GTPase)
- obr-1 (Oxysterol-binding protein)
- cup-5 (Polycystin cation channel PKD1/PKD2 domain-containing protein)
- kpc-1 (Furin-like protease kpc-1)
- snx-3 (Sorting nexin-3)
- rabx-5 (Rab5 GDP/GTP exchange factor)
- arf-6 (ADP-ribosylation factor 6)
- rme-1 (Dynamin-type G domain-containing protein)
- dma-1 (LRRCT domain-containing protein)
- glo-3 (Gut granule LOss)
- daf-4 (Cell surface receptor daf-4;Serine/threonine-protein kinase receptor;receptor protein serine/threonine kinase)
- cnb-1 (EF-hand domain-containing protein;Protein phosphatase 2B regulatory subunit cnb-1)
- vps-11 (Vacuolar protein sorting-associated protein 11 homolog)
- nhx-2 (Na(+)/H(+) exchanger protein 2)
- sax-7 (Fibronectin type-III domain-containing protein;Neuroglian)
- lmp-1 (LAMP family protein lmp-1)
- rei-1 (Guanine nucleotide exchange factor rei-1)
- sid-3 (Tyrosine-protein kinase sid-3)
- sand-1 (Vacuolar fusion protein MON1 homolog)
- usp-50 (ubiquitinyl hydrolase 1)
- pbo-1 (EF-hand domain-containing protein)
- rme-8 (J domain-containing protein)
